Organism: Homo sapiens
Source: Human Reference Atlas ASCT+B tables
Organ: large intestine

Gene markers (2):
keratin 5/6, p60

Protein markers (2):
- keratin 5/6
- p60

Cell type: keratinocyte, large intestine
Located in: epidermis; hair follicle
